GO term: phosphoadenylyl-sulfate reductase (thioredoxin) activity
Species: Arabidopsis thaliana
Database: Gene Ontology annotations
Description: Catalysis of the reaction: adenosine 3',5'-diphosphate + H+ + sulfite + thioredoxin disulfide = 3'-phospho-5'-adenylyl sulfate + thioredoxin. Thioredoxin disulfide is the oxidized form of thioredoxin; 3'-phosphoadenosine 5'-phosphosulfate is also known as PAPS.
Identifier: GO:0004604
Synonyms: phosphoadenylyl-sulphate reductase (thioredoxin) activity
Parent terms: is a oxidoreductase activity, acting on a sulfur group of donors, disulfide as acceptor
Aspect: molecular function
Evidence codes: IDA direct assay; IEA electronic annotation; IMP mutant phenotype

Genes annotated directly (3):
- APR1 (APS reductase 1): enables, IEA
- APR2 (5'adenylylphosphosulfate reductase 2): enables, IDA PMID:8917599; IMP PMID:8917599; IEA
- APR3 (APS reductase 3): enables, IEA
